# bulbus arteriosus formation

Organism: Danio rerio
Source: ZFIN single-gene phenotypes, by affected structure or process
Aspect: biological process

The developmental process pertaining to the initial formation of the bulbus arteriosus from unspecified parts. The bulbus arteriosus is an elastic chamber of the heart.

Genes whose perturbation gives this phenotype (1):
- cadm4 (cell adhesion molecule 4): (process quality) sd22Tg + MO3-cadm4 ZDB-PUB-140513-6

Identifier: GO:0003234
Parent terms: is a cardiac chamber formation; part of bulbus arteriosus morphogenesis
